# autosomal recessive nonsyndromic deafness 86

Organism: Rattus norvegicus
Source: Rat Genome Database disease ontology annotations
Evidence codes: ISO sequence orthology

An autosomal recessive nonsyndromic deafness that has material basis in mutation in the TBC1D24 gene on chromosome 16p13.

Genes annotated directly (1):
- Tbc1d24 (TBC1 domain family, member 24): ISO from OMIM; ISO from ClinVar PMID:18414213

Identifier: DOID:0110532
Synonyms: autosomal recessive deafness 86; AUTOSOMAL RECESSIVE NONSYNDROMIC HEARING LOSS 86; DFNB86
Parent terms: is a autosomal recessive nonsyndromic deafness
